Disease: pontocerebellar hypoplasia type 1E
Species: Rattus norvegicus
Database: Rat Genome Database disease ontology annotations
Description: A pontocerebellar hypoplasia type 1 characterized by onset shortly after birth of severe hypotonia and respiratory insufficiency with most patients dying within weeks of birth that has material basis in homozygous or compound heterozygous mutation in the SLC25A46 gene on chromosome 5q22.1.
Identifier: DOID:0112330
Synonyms: PCH1E
Parent terms: is a autosomal recessive disease; is a pontocerebellar hypoplasia type 1
Evidence codes: ISO sequence orthology

Genes annotated directly (1):
- Slc25a46 (solute carrier family 25, member 46): ISO from OMIM; ISO from ClinVar PMID:16199547
